GO term: negative regulation of developmental pigmentation
Species: Homo sapiens
Database: Gene Ontology annotations
Description: Any process that decreases the frequency, rate or extent of the developmental process that results in the deposition of coloring matter in an organism.
Identifier: GO:0048086
Synonyms: down regulation of developmental pigmentation; down-regulation of developmental pigmentation; downregulation of developmental pigmentation
Parent terms: is a regulation of developmental pigmentation; is a negative regulation of biological process
Regulates: negatively regulates developmental pigmentation
Aspect: biological process
Evidence codes: IDA direct assay; IEA electronic annotation

Genes annotated directly (1):
- TPCN2 (two pore segment channel 2): involved in, IDA PMID:27140606; IEA
